# TRIF-dependent toll-like receptor signaling pathway

Organism: Homo sapiens
Source: Gene Ontology annotations
Aspect: biological process
Evidence codes: IBA biological aspect of ancestor; IDA direct assay; IEA electronic annotation; IMP mutant phenotype; ISS sequence or structural similarity; TAS traceable author statement

The series of molecular signals initiated by a ligand binding to a toll-like receptor where the TRIF adaptor mediates transduction of the signal. Toll-like receptors directly bind pattern motifs from a variety of microbial sources to initiate an innate immune response.

Genes annotated directly (7):
- CD274 (CD274 molecule): involved in, IDA PMID:36232715
- CD300LF (CD300 molecule like family member f): involved in, IMP PMID:22043923
- IRF3 (interferon regulatory factor 3): involved in, IDA PMID:25636800
- TICAM1 (TIR domain containing adaptor molecule 1): involved in, IMP PMID:25636800; IEA; ISS (occurs in macrophage; causally upstream of regulation of autophagy); IBA
- TICAM2 (TIR domain containing adaptor molecule 2): involved in, IEA; IBA
- TLR4 (toll like receptor 4): involved in, ISS (occurs in macrophage; positively regulates leukocyte activation involved in inflammatory response; part of cellular response to low-density lipoprotein particle stimulus); IEA
- TLR6 (toll like receptor 6): involved in, ISS (occurs in macrophage; positively regulates leukocyte activation involved in inflammatory response; part of cellular response to low-density lipoprotein particle stimulus); IEA

Genes annotated directly: involved in, TAS (4):
TRAF6, IKBKB, TRAF3, MAP3K7

Identifier: GO:0035666
Synonyms: Toll/IL-1 receptor (TIR) domain-containing adaptor-dependent TLR signaling pathway; TRIF-dependent TLR signaling pathway; TRIF-dependent toll-like receptor signalling pathway
Parent terms: is a MyD88-independent toll-like receptor signaling pathway
Child terms with annotated genes: TRIF-dependent toll-like receptor 4 signaling pathway (2)
